Relations of Homo sapiens CAPZA3 in MSigDB transcription factor motif sets, through Pathway Commons

CAPZA3 has its expression controlled by ATF3; ATP12A; HMGA1; REPIN1; TFAP4.